GO term: protein localization to postsynaptic membrane
Species: Rattus norvegicus
Database: Gene Ontology annotations
Description: A process in which a protein is transported to, or maintained in, a location within a postsynaptic membrane.
Identifier: GO:1903539
Synonyms: protein localisation in postsynaptic membrane; protein localisation to postsynaptic membrane; protein localization in postsynaptic membrane
Parent terms: is a protein localization to postsynapse; is a protein localization to membrane; is a protein localization to cell periphery
Child terms with annotated genes: neurotransmitter receptor transport to postsynaptic membrane (22); protein localization to postsynaptic specialization membrane (27)
Aspect: biological process
Evidence codes: IMP mutant phenotype; ISO sequence orthology

Genes annotated directly (4):
- Grin1 (glutamate ionotropic receptor NMDA type subunit 1): acts upstream of or within, ISO
- Grin2a (glutamate ionotropic receptor NMDA type subunit 2A): acts upstream of or within, ISO
- Grin2c (glutamate ionotropic receptor NMDA type subunit 2C): acts upstream of or within, ISO
- Zdhhc2 (zDHHC palmitoyltransferase 2): involved in, IMP PMID:25589740

Further genes annotated to more specific terms (49):
- Lhfpl4 (LHFPL tetraspan subfamily member 4)
- C1ql2 (complement C1q like 2)
- Neto2 (neuropilin and tolloid like 2)
- Lgi1 (leucine-rich, glioma inactivated 1)
- Erbin (erbb2 interacting protein)
- Nrxn3 (neurexin 3)
- Dlg1 (discs large MAGUK scaffold protein 1)
- Vamp4 (vesicle-associated membrane protein 4)
- Vps35 (VPS35 retromer complex component)
- Vwc2 (von Willebrand factor C domain containing 2)
- Lrrc1 (leucine rich repeat containing 1)
- Olfm2 (olfactomedin 2)
- Cacng2 (calcium voltage-gated channel auxiliary subunit gamma 2)
- Erbb2 (erb-b2 receptor tyrosine kinase 2)
- Neto1 (neuropilin and tolloid like 1)
- Rab8a (RAB8A, member RAS oncogene family)
- Scrib (scribble planar cell polarity protein)
- Nptx2 (neuronal pentraxin 2)
- Erbb4 (erb-b2 receptor tyrosine kinase 4)
- Mylk (myosin light chain kinase)
- Grip1 (glutamate receptor interacting protein 1)
- Nsg1 (neuronal vesicle trafficking associated 1)
- Gphn (gephyrin)
- Cacng3 (calcium voltage-gated channel auxiliary subunit gamma 3)
- Stx4 (syntaxin 4)
- Adam22 (ADAM metallopeptidase domain 22)
- Rapsn (receptor-associated protein of the synapse)
- Snap47 (synaptosome associated protein 47)
- Git1 (GIT ArfGAP 1)
- Grip2 (glutamate receptor interacting protein 2)
- Gnai1 (G protein subunit alpha i1)
- C1ql3 (complement C1q like 3)
- Sacm1l (SAC1 like phosphatidylinositide phosphatase)
- Mapk10 (mitogen activated protein kinase 10)
- Rab11a (RAB11a, member RAS oncogene family)
- Gpsm2 (G-protein signaling modulator 2)
- Vamp2 (vesicle-associated membrane protein 2)
- Dlg4 (discs large MAGUK scaffold protein 4)
- Stx3 (syntaxin 3)
- Cacng7 (calcium voltage-gated channel auxiliary subunit gamma 7)
- Nptxr (neuronal pentraxin receptor)
- Snap23 (synaptosome associated protein 23)
- Dlg3 (discs large MAGUK scaffold protein 3)
- Cnih3 (cornichon family AMPA receptor auxiliary protein 3)
- Nptx1 (neuronal pentraxin 1)
- Lrrc7 (leucine rich repeat containing 7)
- Exoc4 (exocyst complex component 4)
- Clstn1 (calsyntenin 1)
- Dlg2 (discs large MAGUK scaffold protein 2)
